Structure: external genitalia
Species: Mus musculus
Database: Alliance of Genome Resources curated wild-type expression
Identifier: EMAPA:38170
Parent terms: part of reproductive system
Child terms with annotated genes: male external genitalia (637); female external genitalia (142); prepuce (40)
Aspect: anatomical structure
Further genes annotated only to more specific terms: 661

Genes expressed here (1):
- Mamld1 (mastermind-like domain containing 1): (TS20, RNA in situ) PMID:17086185
